Organism: Mus musculus
Source: miEAA, miRTarBase mature

microRNAs (1):
mmu-miR-15a-5p

microRNA set: Efna2
